HG-5-113-01
Homo sapiens, KEA3, KinomeScan library

Content: kinases bound by a drug in KINOMEscan assays

Kinases bound (157):
AAK1, ABL1, ABL2, ALK, AMPK, AURKA, AURKB, AURKC, AXL, BLK, BMP2K, BMPR2, BMX, BTK, CDK15, CDK16, CDK5, CDK7, CLK1, CLK2, CLK3, CLK4, COQ8B, CSF1R, CSNK1A1L,
CSNK1E, CSNK1G3, CSNK2A1, CSNK2A2, DCLK3, DMPK, DYRK1B, EPHA6, EPHA7, FER, FES, FGFR1, FGFR2, FGFR3, FGR, FLT3, FLT4, FRK, FYN, GAK, GSK3A, HCK, IGF1R, INSR, INSRR,
IRAK3, ITK, JAK1, JAK2, JAK3, KC1G1, KC1G2, KGP2, KIT, KPCD, KPCE, KPCT, LCK, LTK, LYN, M3K12, M4K1, M4K3, MAP3K10, MAP3K11, MAP3K3, MAP3K7, MAP3K9, MAP4K2, MAP4K4,
MAP4K5, MAPK10, MAPK15, MAPK8, MARK1, MARK2, MARK3, MARK4, MERTK, MET, MK01, MP2K1, MP2K2, MP2K3, MP2K6, MST1, MUSK, NTRK1, NTRK2, NTRK3, NUAK1, NUAK2, PAK3, PAK4, PGFRB,
PIK3CA, PIP4K2B, PIP5K1A, PKAC, PKN1, PKN2, PLK1, PLK4, PTK2, PTK2B, PTK6, RET, RIOK1, RIOK2, RIOK3, ROCK2, ROS1, RPS6KA1, RPS6KA2, RPS6KA3, RPS6KA4, RPS6KA6, SBK3, SIK1, SIK2,
SLK, SRC, SRPK1, SRPK2, SRPK3, STK10, STK11, STK16, STK17B, STK26, STK3, STK33, STK35, STK38L, SYK, TAOK1, TAOK3, TEC, TEK, TESK1, TIE1, TNIK, TNK1, TNK2, TTK,
TXK, TYK2, TYRO3, ULK1, ULK2, ULK3, YES1
